Relations of Homo sapiens GAS5 in curated interaction databases, through Pathway Commons

GAS5 interacts with APEX1 (BioGRID) [PMID 28986522]; EP300 (BioGRID) [PMID 31167125]; PTGS2 (BioGRID) [PMID 30892130]; RIGI (BioGRID) [PMID 32513696]; RUNX3 (BioGRID) [PMID 29417297]; SNORD81 (IntAct) [PMID 27184079]; STAT3 (BioGRID) [PMID 31978798]; TP53 (BioGRID) [PMID 31167125]; TRIM25 (BioGRID) [PMID 29117863]; YAP1 (BioGRID) [PMID 31619268]; YTHDF3 (BioGRID) [PMID 31619268].